# monoamine oxidase activity

Organism: Mus musculus
Source: Gene Ontology annotations
Aspect: molecular function
Evidence codes: IBA biological aspect of ancestor; IEA electronic annotation; ISO sequence orthology; ISS sequence or structural similarity

Catalysis of the reaction: RCH2NHR' + H2O + O2 = RCHO + R'NH2 + H2O2.

Genes annotated directly (2):
- Maob (monoamine oxidase B): enables, IEA; ISS; IBA; ISO
- Maoa (monoamine oxidase A): enables, IEA; ISS; IBA; ISO

Further genes annotated to more specific terms (12):
- Aoc1 (amine oxidase, copper-containing 1)
- Aoc1l2 (amine oxidase copper containing 1-like 2)
- Ddo (D-aspartate oxidase)
- Dao (D-amino acid oxidase)
- Aoc2 (amine oxidase copper containing 2)
- Lao1 (L-amino acid oxidase 1)
- Aoc1l1 (amine oxidase copper containing 1-like 1)
- Aoc1l3 (amine oxidase copper containing 1-like 3)
- Aoc3 (amine oxidase, copper containing 3)
- Vcam1 (vascular cell adhesion molecule 1)
- Il4i1 (interleukin 4 induced 1)
- 4930438A08Rik (RIKEN cDNA 4930438A08 gene)

Identifier: GO:0097621
Synonyms: amine:oxygen oxidoreductase (deaminating) activity
Parent terms: is a oxidoreductase activity, acting on the CH-NH2 group of donors, oxygen as acceptor
Child terms with annotated genes: primary methylamine oxidase activity (14)
